regulation of protein localization to synapse
Homo sapiens, miEAA, miRPathDB GO Biological process mature

microRNAs (1):
- hsa-miR-585-3p
